Organism: Xenopus laevis
Source: Gene Ontology annotations
Aspect: molecular function
Evidence codes: IEA electronic annotation; ISS sequence or structural similarity

Genes annotated directly (2):
- rnf146.S (ring finger protein 146 S homeolog): enables, IEA; ISS
- rnf146.L (ring finger protein 146 L homeolog): enables, IEA

GO term: poly-ADP-D-ribose binding
Binding to polymeric ADP-D-ribose, a polymer that is composed of poly-ADP-D-ribose units linked through 1,2-glycosidic bonds at the ribose ring.
Identifier: GO:0072572
Synonyms: pADPr binding
Parent terms: is a carbohydrate derivative binding
